Organism: Homo sapiens
Source: ChEA3 tissue library, other lower GI
Content: genes co-expressed with the factor in samples of this tissue

Co-expressed genes (300):
ERCC8 RP11-255H23.2 MTERF1 WRN FIRRM ZNF546 ZNF568 ZNF717 ZNF675 ZNF197 ZNF43 OSGEPL1 WDR89 RNF2 NSUN3 CCDC91 PHIP CTDSPL2 METTL15 ZNF529 ANKRD6 ZNF519 PFN1P2 ZNF559-ZNF177 C5orf34
G2E3 CREB1 HDX ZNF493 SLFN12 GPR137C QTMAN ZNF14 ZNF485 ALG10B ZNF708 ZNF649 CEP152 PUS7L ZNF883 ZNF484 CCSAP MRPL42 ZNF93 RP11-526A4.1 ZNF678 ZNF470 ALG10 PIAS2 SASS6
CTD-2311M21.2 LCA5 ALG11 TPTE2P2 PGGT1B ZNF571 ORC3 ZNF37A CAPS2 MAP9 ROCK1 ZNF614 IFT70A PPHLN1 NSUN6 TTC5 ANKEF1 REST ZNF714 RXYLT1 ZNF260 DTWD1 ZNF254 RBM12B ZNF721
OBI1 ZNF525 ZNF737 ZNF780B CCDC148 CEP85L AMN1 ABRAXAS1 ANKRD26 TEX9 RP11-1023L17.1 SUV39H2 LRP2BP U2SURP MOSMO SYT16 ZNF813 LLPH FZD3 NAA15 ANKRD20A19P RAD50 SP4 CEP290 RP11-504P24.3
ANKRD18EP CUL5 CHM DPY19L4 DPY19L2P2 PDE6C ZNF549 TPRXL ZNF429 NAALADL2 SLC38A6 ZNF17 ZNF564 ZNF566 ZNF268 ZNF709 HYCC2 TAOK1 STXBP4 FBXL13 ZNF624 KIFAP3 ZNF85 ZNF780A RAB11FIP2
SCAF11 ZFP30 ZNF680 CH17-64J14.4 GGNBP1 ZNF605 FANCM CBLL1 ZNF441 CFAP47 ZNF808 FBXO25 ZNF322 KLRA1P HDAC9 HOMER1 USP37 ZNF595 SCAI CARF ZNF141 RFX3 ZNF280D CIBAR1 ZNF816
FPGT-TNNI3K EFCAB13 ZNF404 RPGRIP1L DYNAP ZDHHC15 ALG1L2 XX-CR54.1 KRIT1 ZNF699 TAF1A CHML FAM227B ZFYVE16 FXR1 GPR85 THAP9 ZNF613 CEP83 ATP6AP1L NRG4 ASB4 PTPN4 ZNF551 CCDC66
ATP5F1AP10 PTEN KRR1 ERI2 ZNF286A EPC1 RGS22 ZNF480 ZNF891 ZNF727 BEND6 PHF20L1 NOC3L WHAMMP2 ZNF736 RP11-9J18.1 C21orf91 VMA21 NPM1P37 TOGARAM1 INO80D KRABD5 ZNF107 ZNF702P IFT70B
UBE2Q2P2 SOX5 NPAP1 TAS2R14 ZNF596 HTRA4 PRTG FAM47E ZNF420 TPH2 PHF6 ATRX CBR4 RP5-1021I20.4 GCFC2 PHTF1 ZNF543 ZNF256 MSANTD4 IGFL4 EFCAB7 SLC35G2 DHX29 ZGRF1 RAD9B
RAB40A RP11-705C15.2 ADCY10P1 ZNF140 GTPBP10 SNAPC1 ZNF626 ZNF354C CENPI ZMYM1 TRIM13 ZNF180 SPIN4 TRNT1 SRFBP1 SMC5 ZNF542P POTEC OR11A1 MCM9 WNK3 MTF2 ZFP90 ZNF28 TMF1
RO60 TTC3P1 MTBP POT1 ZNF439 CEP97 CEP57L1 CDH12P2 ZNF100 KIF2A AL596220.1 TLCD5 POLK TEX35 RP11-453N18.1 RRN3P1 NUP107 C2orf69 GPR135 KANSL1L RCAN3 ZCCHC7 BMS1P22 MTAP TLCD4-RWDD3
NUDT6 MRE11 ZNF799 C4orf46 PPAT ZRANB3 DNAJB14 DPY19L1P1 ZNF431 TMEM260 AASDHPPT TRIM23 FAM120C CEP78 PCDHB12 RNGTT DHX57 THUMPD3 IFNW1 HAUS3 FERRY3 CNTLN ZNF845 PIGN AC000367.1

Transcription factor: ZNF573 (zinc finger protein 573)
